Organism: Saccharomyces cerevisiae S288C
Source: Alliance of Genome Resources disease annotations
Evidence codes: IEA electronic annotation

Associated genes (4):
- BNI4 (Bni4p): implicated via orthology, IEA based on PHACTR1 (Hsa)
- ATP16 (F1F0 ATP synthase subunit delta): marker via orthology, IEA based on Atp5f1d (Rno)
- SOD1 (superoxide dismutase SOD1): marker via orthology, IEA based on Sod1 (Rno)
- SOD2 (superoxide dismutase SOD2): marker via orthology, IEA based on Sod2 (Rno)

Disease: hereditary arterial and articular multiple calcification syndrome
A syndrome characterized by adult onset of calcification of arteries in the lower extremities and of the hand and foot capsule joints that has material basis in homozygous or compound heterozygous mutation in the NT5E gene on chromosome 6q14.3.
Identifier: DOID:0111582
Synonyms: ACDC; arterial calcification and distal joint calcification; arterial calcification due to CD73 deficiency; arterial calcification due to deficiency of CD73; calcification of joints and arteries; CALJA
Parent terms: is a autosomal recessive disease; is a vascular disease; is a calcinosis; is a syndrome; is a arthropathy
